GO term: response to pyrethroid
Species: Rattus norvegicus
Database: Gene Ontology annotations
Description: Any process that results in a change in state or activity of a cell or an organism (in terms of movement, secretion, enzyme production, gene expression, etc.) as a result of a pyrethroid stimulus. Pyrethroids are a group of growth regulators, analogous to insect juvenile hormones, that interfere with the development of insect larvae and are used in the control of insects that are harmful in the adult stage.
Identifier: GO:0046684
Parent terms: is a response to insecticide
Aspect: biological process
Evidence codes: IDA direct assay; IEP expression pattern

Genes annotated directly (5):
- Scn1b (sodium voltage-gated channel beta subunit 1): involved in, IDA PMID:19026681
- Ddc (dopa decarboxylase): involved in, IEP PMID:19017407
- Scn3a (sodium voltage-gated channel alpha subunit 3): involved in, IDA PMID:19026681
- Scn2b (sodium voltage-gated channel beta subunit 2): involved in, IDA PMID:19026681
- Th (tyrosine hydroxylase): involved in, IEP PMID:16229977
